Organism: Homo sapiens
Source: DIANA-TarBase v9 (part 2 of 3)

Targets supported by HITS-CLIP, continued:
UNC79, UNC80, UPP1, UPP2, UQCRC1, UQCRC2, USE1, USP12, USP19, USP20, USP27X, USP32, USP33, USP35, USP4, USP49, USP54, USP7, UTP20, UTP6, UTS2R, UTY, UVRAG, VAT1, VAT1L,
VDAC2, VEGFC, VEZF1, VGF, VIM, VIRMA, VKORC1L1, VPS11, VPS13C, VPS13D, VPS18, VPS26A, VPS35L, VPS37A, VPS39, VSIR, VTA1, VWA8, VWF, VXN, WAPL, WASF3, WBP1, WDFY2, WDPCP,
WDR11, WDR13, WDR17, WDR3, WDR36, WDR44, WDR48, WDR5, WDR6, WDR70, WDR91, WDTC1, WHAMM, WIPF1, WIPF3, WIPI1, WIPI2, WNT4, WNT5A, WRAP73, WSB1, WSCD1, WWTR1, XAF1, XIAP,
XIRP1, XK, XKR4, XKR7, XPNPEP1, XPNPEP3, XPR1, XRCC2, XXYLT1, XYLT1, XYLT2, YARS1, YBX1, YIF1B, YPEL2, ZBTB11, ZBTB14, ZBTB16, ZBTB22, ZBTB39, ZBTB4, ZBTB47, ZBTB49, ZBTB7C, ZBTB8B,
ZC3H11A, ZC3H12C, ZC3H6, ZC3H7B, ZC4H2, ZCCHC14, ZCCHC24, ZCCHC3, ZCCHC7, ZDHHC11, ZDHHC11B, ZDHHC18, ZDHHC21, ZDHHC23, ZDHHC3, ZEB2, ZFAND5, ZFAND6, ZFHX2, ZFP14, ZFP91-CNTF, ZFY, ZFYVE9, ZIC5, ZKSCAN5,
ZMAT4, ZMYND8, ZNF106, ZNF136, ZNF157, ZNF177, ZNF213, ZNF219, ZNF225, ZNF236, ZNF24, ZNF274, ZNF275, ZNF277, ZNF280B, ZNF329, ZNF331, ZNF337, ZNF382, ZNF384, ZNF408, ZNF431, ZNF433, ZNF436, ZNF445,
ZNF467, ZNF485, ZNF492, ZNF506, ZNF507, ZNF512B, ZNF527, ZNF532, ZNF559-ZNF177, ZNF57, ZNF570, ZNF574, ZNF583, ZNF585B, ZNF587, ZNF592, ZNF605, ZNF608, ZNF619, ZNF625, ZNF626, ZNF66, ZNF664, ZNF669, ZNF697,
ZNF704, ZNF74, ZNF746, ZNF76, ZNF768, ZNF77, ZNF773, ZNF780B, ZNF786, ZNF787, ZNF791, ZNF792, ZNF835, ZNF839, ZNF860, ZNF865, ZNF875, ZNF880, ZNF891, ZNRD2, ZNRF1, ZNRF2, ZRANB3, ZSCAN29, ZSWIM1,
ZSWIM6, ZWINT, ZYG11B, ZZEF1

Targets supported by HITS-CLIP, Luciferase Reporter Assay (3):
- CPEB2 (cytoplasmic polyadenylation element binding protein 2)
- NCAM1 (neural cell adhesion molecule 1)
- DDAH1 (dimethylarginine dimethylaminohydrolase 1)

Targets supported by HITS-CLIP, Luciferase Reporter Assay, Microarrays (1):
FOXN3

Targets supported by HITS-CLIP, Luciferase Reporter Assay, Microarrays, PAR-CLIP (2):
GPD1L ALDH5A1

Targets supported by HITS-CLIP, Luciferase Reporter Assay, Microarrays, PAR-CLIP, RNA-Seq (1):
INPP5A

Targets supported by HITS-CLIP, Luciferase Reporter Assay, Microarrays, PAR-CLIP, RNA-Seq, qCLASH (3):
COL4A2, COXFA4, FGFRL1

Targets supported by HITS-CLIP, Luciferase Reporter Assay, PAR-CLIP (2):
BDNF, EFNA3

Targets supported by HITS-CLIP, Luciferase Reporter Assay, PAR-CLIP, RNA-Seq (1):
EHD2

Targets supported by HITS-CLIP, Luciferase Reporter Assay, PAR-CLIP, qCLASH (1):
PTPN1

Targets supported by HITS-CLIP, Luciferase Reporter Assay, RNA-Seq, qCLASH (1):
- IGFBP3 (insulin like growth factor binding protein 3)

Targets supported by HITS-CLIP, Microarrays (523):
AADAT, AASDH, AASDHPPT, AATF, ABAT, ABCA5, ABCC3, ABCD3, ABCE1, ABLIM3, ACADVL, ACSL3, ADIPOR2, ADRA2A, AGL, AGPS, AHCTF1, AKR7A3, ALCAM, ALDH3A2, ANGPT2, ANKRD26, ANKRD27, ANKRD28, ANKRD50,
ANXA1, AP5M1, APOOL, APPBP2, APPL1, ARFGEF1, ARFGEF3, ARHGAP12, ARHGAP18, ARHGAP26, ARHGAP32, ARL14EP, ARMC8, ARPC1A, ATAD2B, ATF2, ATF6, ATG2B, ATL2, ATP2B1, ATP6V1C1, BAMBI, BAZ1A, BAZ2B, BBX,
BCAS2, BCAS3, BCAT1, BCLAF3, BDKRB2, BEND3, BIVM, BLNK, BMP2, BOD1L1, BRAF, BRCA2, BRIP1, BRMS1L, BTAF1, BTBD10, C21orf91, C22orf39, C6orf120, CACNA2D1, CAND1, CCDC112, CCDC28A, CCDC47, CCDC68,
CCDC80, CCDC92, CCDC97, CCSER2, CD46, CDC40, CDC45, CDC50A, CDK16, CDS1, CDS2, CENPU, CEP350, CEP55, CFH, CHD1, CHD9, CHID1, CHUK, CIP2A, CIRSR, CLCF1, CNOT6, CNTNAP2, COPB2,
COPS2, CPEB4, CPSF6, CREG2, CROT, CUL2, CUL3, CUL5, CWC22, DAAM1, DCUN1D4, DDX1, DDX18, DDX46, DDX60, DGKA, DGKZ, DISP2, DKK1, DLG1, DLGAP5, DMXL2, DNAJB14, DNAJC13, DNASE1L1,
DNM1L, DNTTIP2, DPP8, DPYSL3, EDN1, EFNB2, EFR3A, EHF, ELF3, ELOF1, ENOSF1, ENOX2, EPM2AIP1, EPRS1, ERAP1, ERBIN, ERP27, EXOC1, EXOC8, EXT1, FAM8A1, FANCF, FAR1, FEM1B, FER,
FERMT2, FLRT3, FMR1, FNBP1L, FRY, FSTL5, FUBP1, GABPA, GATD1, GBP3, GCFC2, GET3, GFM1, GIT2, GLCE, GLMN, GMFB, GNA13, GNAI1, GNPNAT1, GOLGA5, GOLPH3, GPR39, GRB7, GSPT1,
GTF2H1, HACE1, HADH, HAUS6, HCFC2, HEATR5A, HECW2, HERPUD2, HMG20A, HMGCS1, HMOX1, HOMER1, HOOK1, HOXB5, HSDL2, HSPA4, HSPA4L, IDE, IFITM1, IGF2R, INTS2, INTS8, IPO5, IPO8, IQCB1,
ITGAV, ITM2C, IVNS1ABP, JAK2, KBTBD11, KCND2, KCTD3, KDM5A, KIAA0232, KIAA1549, KIAA1586, KIF3A, KIFAP3, KLF12, KLHL4, KNTC1, KTN1, LAMB2, LAMTOR3, LARP4, LARP7, LEO1, LGALS8, LIG4, LNPK,
LRBA, LRPAP1, LRRC49, LRRC8B, LXN, LYSMD3, MACROH2A1, MAN1A2, MAN2A1, MAP3K8, MAP4K4, MAP4K5, MAPRE2, MAST4, MBNL2, MBOAT1, MBTD1, MCCC1, MCM8, MED29, METTL14, MIER3, MIGA2, MIMS2, MKLN1,
MLLT3, MMS19, MMUT, MOB4, MORC3, MOSPD2, MPDZ, MPHOSPH9, MRPS30, MSH2, MTCH2, MTERF2, MTF2, MTMR11, MTMR9, MVP, MYO1C, MYO5B, MYO5C, NAA15, NAA60, NBEA, NCBP1, NDC80, NDFIP1,
NDRG3, NDUFAF7, NEDD4L, NFYB, NIN, NLGN1, NLK, NLN, NLRC5, NME7, NMNAT2, NNT, NOL8, NOP58, NPAS2, NPAT, NRARP, NRCAM, NTM, NUDT5, NUMB, NUP160, ODR4, OGFRL1, OPA1,
OPTN, OTOGL, OTUD6B, OXCT1, OXR1, OXTR, PABIR1, PABIR2, PAIP2, PALB2, PALS2, PAPOLA, PBK, PCDH7, PCGF5, PCM1, PDK1, PEPD, PEX3, PGAP1, PHF14, PIK3C3, PIP5K1B, PJA2, PLEKHA7,
PLK4, PMEPA1, PNN, POLA1, POLR2B, PPIG, PPIL4, PPIP5K1, PPIP5K2, PPM1H, PPP1R12A, PPP2R5A, PPP2R5E, PRKD3, PRMT9, PROS1, PROSER1, PRPF19, PRPF39, PSD3, PSMC2, PSMC6, PSME4, PTDSS1, PTGR3,
PTPN11, PTPN21, PTPRO, PUM2, PUS7L, RAB11FIP2, RAB18, RAB33B, RAB5B, RAD50, RAD51AP1, RAD54B, RAI14, RANBP6, RAPGEF1, RAPGEF6, RAPH1, RASA1, RASSF8, RB1CC1, RBAK, RBM25, RBM4B, RCOR3, RELCH,
RFC3, RGS5, RHOBTB1, RHOQ, RHOT1, RIGI, RIN2, RLIM, RMDN1, RNASEH1, RNF149, RNF220, RPAP3, RPE, RPRD1A, RPS24, RPS6KB1, RSAD1, RUFY3, S100A14, SACK1B, SCAI, SCP2, SCYL2, SDHAF2,
SEC63, SECISBP2L, SEL1L, SENP6, SEPTIN7, SESTD1, SGO2, SH3D19, SHPRH, SHTN1, SLC12A2, SLC16A14, SLC1A3, SLC25A1, SLC30A7, SLC35A3, SLC39A10, SLC68A1, SLTM, SMARCE1, SMC5, SNX13, SNX5, SPATA2, SPATA20,
SPOPL, SPTLC2, SS18L1, SSH3, ST13, STAG1, STAP2, STK26, STK38L, STS, STX7, STXBP6, SUGT1, SYBU, TAOK3, TASOR, TASP1, TAX1BP1, TBC1D30, TBC1D4, TCF12, TEAD3, TEP1, TET2, TFPI,
THOC2, THSD7A, TIA1, TIPRL, TLCD2, TMCC1, TMED5, TMEM167A, TMEM181, TMEM263, TMEM268, TMEM69, TMPRSS3, TMSB4X, TMX1, TOP2A, TOP2B, TOPBP1, TPP2, TRA2A, TRMT10C, TRMT13, TRNT1, TRPC1, TSNAX,
TST, TTC14, TVP23B, TXNDC16, UAP1L1, UBA3, UBE2D2, UBLCP1, UBR1, UBXN4, UFL1, UNC5CL, USO1, USP1, USP14, USP25, USP45, USP48, USP9X, UTRN, VRK1, VTI1B, WASHC4, WDR24, WDR47,
WWP1, ZBED8, ZBTB41, ZCRB1, ZDHHC17, ZDHHC20, ZFP36L2, ZFYVE26, ZHX1, ZMYM1, ZNF146, ZNF266, ZNF30, ZNF362, ZNF426, ZNF43, ZNF462, ZNF644, ZNF703, ZNF711, ZNF766, ZSCAN31, ZUP1

Targets supported by HITS-CLIP, Microarrays, PAR-CLIP (263):
HDLBP, PRKCI, SIPA1L1, USP24, AKR7A2, RBFOX2, PTEN, THUMPD2, RSPRY1, RBM12, NDRG1, BIRC6, CNOT1, UBE2K, GNAI3, UPF2, LRRC58, ATP5F1D, CERT1, LMNB1, DDX21, MAP4K3, ZZZ3, LRRC8D, TSR1,
PPP4R2, ABLIM1, SUCO, TYW5, SOCS4, NPLOC4, EPS8, RICTOR, G6PD, KLHL36, STK25, AFTPH, RLF, USP31, MYO5A, SOCS5, CST3, SUCLA2, SULF2, HECTD3, FASTKD1, HSPH1, YTHDF3, KDM5C, FAF1,
TPR, LRP8, ERBB3, ARHGAP35, ITGB5, NIBAN2, ZNF148, TMEM117, LIFR, CCNYL1, FCGBP, RSRC2, BAP1, IPO7, NIPBL, UBE2V2, KIF1C, NCOR1, SEMA3C, DHX40, SRSF11, CYRIB, STYX, SHMT2, CRNKL1,
COX10, LYN, CENPK, ICE1, SSX2IP, CAPZB, DDX5, NBN, PRICKLE2, HELZ, GSKIP, GPBP1, CD164, TNIP2, PLEKHA1, ZNF121, EPDR1, CTDSPL2, KPNA6, SLC38A1, JUNB, VPS13A, FEM1C, PDS5A, ZNF654,
RNF19B, DENND4B, KBTBD8, KRIT1, GDA, WDHD1, USP8, SEC24C, GATAD2B, SEC62, RBBP4, ZC3H13, SLC44A2, NSD2, SF3B1, CIZ1, BLVRB, BIRC2, LRIG1, ANLN, EIF2AK4, ADD3, PLD3, SEC16A, COBL,
PAFAH1B1, NEDD4, BMP4, DCTN1, BZW1, CAMSAP2, CDC27, AGAP1, STARD4, SAP30L, MIDEAS, TOGARAM1, C1orf226, RYBP, CDC7, UBR5, ABCC2, BMP2K, SHISA5, PSAP, DAZAP1, ZCCHC10, TIMP2, NASP, RHOU,
ATAD2, GPD2, USP16, CELF1, PRP4K, CEP120, ZRANB1, PRELID3B, AP2M1, EDEM3, CMTR2, CDK17, TBK1, PTPRF, IRAK1, ITGA2, SELENON, MDH2, PTBP2, IL1R1, GMPS, CALM1, SLK, BICRA, FBXO30,
MAN2B2, SHROOM3, FKBP4, ADAM10, LRPPRC, CCP110, AKAP12, PLAG1, EMC2, USP47, LY75, TRIM44, HIC2, FXR1, ANXA11, ATRX, HNRNPDL, ZFX, DDX3X, ATP2B4, XRCC5, TBX15, LIN7C, CLOCK, ARRDC3,
SLC25A3, ZNF624, SEPHS1, SACS, LUC7L3, MYD88, MAVS, PMAIP1, ZBTB33, SLC30A9, RANBP2, TLE5, DIAPH2, ITSN1, SCOC, PALS1, SETX, IGF2BP3, IQGAP1, TRAPPC8, AHNAK2, RSF1, KMT2D, PHACTR2, GATAD2A,
TAB3, MET, CABIN1, QSER1, GBA2, TIMP1, NR3C1, AMD1, VMP1, PUS1, TMF1, FAM168A, ARIH2, MYO1B, PLEKHM2, TMEM120B, ADAR, ALMS1, LNPEP, CTR9, TRMT1L, PIAS1, JKAMP, PGM2, NRIP1,
EIF3A, SLC38A2, EZR, RFX7, DHX15, CREB1, RRM2B, LCOR, RASGRP1, EGR1, FBXW5, FOXRED2, SP3

Targets supported by HITS-CLIP, Microarrays, PAR-CLIP, RNA-Seq (31):
- ABL1 (ABL proto-oncogene 1, non-receptor tyrosine kinase)
- ADCY9 (adenylate cyclase 9)
- AMOTL2 (angiomotin like 2)
- CARMIL1 (capping protein regulator and myosin 1 linker 1)
- CAV1 (caveolin 1)
- CEBPB (CCAAT enhancer binding protein beta)
- DGCR2 (DiGeorge syndrome critical region gene 2)
- DPP9 (dipeptidyl peptidase 9)
- FKBP9 (FKBP prolyl isomerase 9)
- HDAC4 (histone deacetylase 4)
- IP6K1 (inositol hexakisphosphate kinase 1)
- KAT6A (lysine acetyltransferase 6A)
- KRT80 (keratin 80)
- LASP1 (LIM and SH3 protein 1)
- LRRC8A (leucine rich repeat containing 8 VRAC subunit A)
- MGRN1 (mahogunin ring finger 1)
- MON1B (MON1 vesicular trafficking associated B)
- NDST1 (N-deacetylase and N-sulfotransferase 1)
- NFIC (nuclear factor I C)
- NUP210 (nucleoporin 210)
- PER3 (period circadian regulator 3)
- PPP1R2 (protein phosphatase 1 regulatory inhibitor subunit 2)
- RAPGEF2 (Rap guanine nucleotide exchange factor 2)
- RNF11 (ring finger protein 11)
- SH3GL1 (SH3 domain containing GRB2 like 1, endophilin A2)
- SUPT16H (SPT16 homolog, facilitates chromatin remodeling subunit)
- TCF3 (transcription factor 3)
- TMEM109 (transmembrane protein 109)
- TTYH3 (tweety family member 3)
- U2AF2 (U2 small nuclear RNA auxiliary factor 2)
- VAMP7 (vesicle associated membrane protein 7)

Targets supported by HITS-CLIP, Microarrays, PAR-CLIP, RNA-Seq, qCLASH (4):
- CASK (calcium/calmodulin dependent serine protein kinase)
- MLXIP (MLX interacting protein)
- KIAA0930 (KIAA0930)
- NR1D2 (nuclear receptor subfamily 1 group D member 2)

Targets supported by HITS-CLIP, Microarrays, PAR-CLIP, qCLASH (10):
B4GALT5, KPNB1, CHM, CCDC6, HIF1A, JARID2, SON, RBM33, SPRED2, CCNT2

Targets supported by HITS-CLIP, Microarrays, RNA-Seq (24):
YES1, TRAK2, C11orf24, CDKN2C, CRYBG1, MED20, NAPA, HGSNAT, AP1S2, SAMHD1, GDE1, RAB27B, TXNIP, ZDHHC9, RPS6KA3, MFSD6, TNPO3, LPP, FZD6, EPB41L1, LEPROTL1, MYORG, DCBLD1, GFPT1

Targets supported by HITS-CLIP, Microarrays, RNA-Seq, qCLASH (1):
- DDOST (dolichyl-diphosphooligosaccharide--protein glycosyltransferase non-catalytic subunit)

Targets supported by HITS-CLIP, Microarrays, qCLASH (10):
ANKRD52, EIF2S3, ENY2, FLII, MAML1, MID1IP1, NHSL3, SLC25A46, WDR20, YOD1

Targets supported by HITS-CLIP, PAR-CLIP (1335):
AZI2, RPS15, ATG9A, SOCS7, ABCA3, GSK3A, MAP2K3, RDH11, SRCAP, SMARCA4, NUMA1, MAPKAPK5, NUP98, SESN3, TTPAL, ARCN1, MAFK, TBX3, RACK1, CHMP1B, SMIM8, NET1, ZBTB20, CCND1, SCRN1,
PPM1D, DIRAS2, PRKAR2A, MYO1F, CTCF, INO80D, SCAF4, WBP2, PDE2A, PTPA, APC2, CLUH, PPARGC1B, MBOAT2, SREBF1, SMAD5, WWP2, XPO1, RSBN1, CNN3, ARAF, MINK1, MRPL17, CAMK1D, API5,
ZNF317, ACO2, MAPK1, MUC5B, ZFYVE21, DYNLL2, MTDH, GEMIN8, RAB3B, TGFBR1, RNF216, SETD1B, FAM174C, NEK6, PRKCZ, SCN8A, SAV1, ZFHX3, AEBP2, SPAG5, TSPYL2, SASH1, HNRNPH2, CASC3, LRCH3,
CHD2, FRYL, POLG, OGDH, SCAMP3, USF1, ZNF367, GTF3C1, MARCHF6, UBAP2L, AGTRAP, DNAJC5, EFNB1, HEATR6, SMARCA2, TAF4, MGAT5B, YWHAG, ELAVL2, ANKFY1, RBM14, PACSIN3, CALM3, SCAF1, ABCC5,
PLEC, PSME3, GBF1, PHC2, NPC1, ASH1L, VPS13B, NAGLU, EDC4, RPRD2, JOSD1, PPM1A, NUP58, AKAP13, IFNLR1, GAS6, PRR12, VCAN, ALDH4A1, PSMC5, KBTBD6, HECTD2, RREB1, GORASP2, HERPUD1,
ZNF138, RPL27, ARNT, PCYOX1, UBE4A, PAK6, SEMA3F, TMTC3, MTCL2, ELAVL1, SH3BP4, UBE2H, PRRC2A, SERPINH1, HASPIN, WDFY3, ADGRA3, NOTCH1, LARGE1, CBL, TRIM8, PNP, MTOR, SIN3B, DPM2,
CCT8, ATP6AP1, DHX8, CLU, SEC61A1, CPEB3, HAPSTR1, MTMR10, TAF6, AGPAT3, LDLR, PEAK1, ARHGAP17, RNF44, MED14, TTLL11, YAP1, BCL9L, FLCN, CCNY, HCFC1, PPP4R1, SLC4A7, DERL1, STAT3,
COPA, PCF11, RNF43, HIVEP3, CNOT12, SAFB, OSBPL8, RCC1, RAD54L2, NAPG, KMT2C, KBTBD7, MARK2, UBN2, FASN, RAB12, GRN, SUGP2, CDIPT, ANXA2, AARS1, CENPO, TPPP, TRAP1, LAMP1,
GRB2, IPMK, ZC3H4, SLC2A4RG, KIF3B, GAB1, PFAS, HLA-C, MED25, DDB1, CCND2, ABHD2, ARHGAP21, STK35, ARHGAP5, OGA, DLAT, BRD2, GOLGA4, SRRM2, IRF2BPL, HSPG2, SRPRA, FBRS, EFHD2,
KDM6B, IGF1R, CNPPD1, USP46, ATP6V1A, LOC128125816, SRSF1, TAOK1, KAT7, CELSR2, GRIN2B, ZNF100, PLXNA4, TRIP12, TSC2, BTBD7, TSC22D1, ZDHHC5, MBD1, CCDC137, ASB6, SPTAN1, SYNDIG1, DCBLD2, NOP9,
ETNK1, GCN1, SIX4, MAP7, PRKD2, VAPB, CDC42, RBM15B, AGFG2, THAP4, APP, COMT, DDX17, SHANK3, SLC23A2, ZNF319, ARHGEF5, MAN2A2, CCAR1, LRP6, TIMM23, FRMD5, NCAPD2, LSM14A, KCTD15,
UMPS, DUSP5, NFX1, WDR75, CD2AP, H1-10, TSPYL1, SMPD4, EPN1, CAD, SGSM2, ZNF598, STT3B, MAZ, SNX12, ARL8B, MANF, MBD5, DMWD, RIMS3, INIP, CSNK1E, WIPF2, UBE2T, CASP3,
UXS1, SELENOM, FGFR1OP2, PTPRN2, ESRP2, UBTD2, RPL37, SLC25A24, ELF1, ELMO1, CASZ1, FAM217B, PDLIM7, LMX1B, PFKM, SMURF2, PDE4B, PYCR1, ABL2, MYLIP, CHAC1, ENTPD6, TLE3, CLPB, SPRING1,
GAREM1, LRCH1, NFYA, TNS1, PCBP1, CREB3L2, TP53BP1, DLST, RNF169, MFAP1, GRHPR, DNAJC17, POLR3A, H2AC8, CACUL1, PPFIA1, SRP14, H2AC11, GSS, SMAD3, RAB22A, GTF2F1, CIAO2B, USF2, AP2A1,
NCKIPSD, POMT2, SRSF6, PIP4K2C, ZBED6, PDXK, ZNF207, RXRA, IRF9, THRA, SYMPK, SLC12A6, RNASEH2A, OXSR1, SETD5, LARP1, DNAJB5, SLC5A6, PLCL1, WDR45B, ZNF764, GDAP2, NDC1, SP1, HNRNPC,
NR4A1, EIF3D, ZMYM2, LEMD3, DPM1, TECPR2, MPP2, SACK1H, DDX10, SIK2, MSH6, SHC1, ATP5F1A, CHST15, DVL1, SRGAP3, THOC6, SCNM1, NFAT5, EPG5, RNF213, DLG5, RPN1, PARP14, ADD1,
FRMD6, RC3H2, SAAL1, PLAU, KPNA1, SMC1A, QRICH1, HBP1, ZBTB7A, RHOA, SND1, PLOD3, AEN, PDZRN3, NFIA, ESPL1, ITGA7, RAVER2, SHANK2, NBR1, RXRB, ARHGDIA, RAD21, SLC25A44, DLGAP2,
SCYL1, NUP214, NUCB1, TGOLN2, FNBP1, RNPS1, OSER1, PTBP3, NCOA6, CHSY1, BICD2, SPPL3, TFRC, MFN2, PPP4R3A, TENT2, PUF60, TMEM9, AP1G2, UBQLN1, EYA3, AR, PDLIM5, ADORA2B, PYGB,
MAU2, MTSS2, KLHDC10, PDHA1, USP15, TSC22D2, MYCBP2, DAB2IP, ATIC, ASAP1, ADAM28, SPTBN2, CCNF, EIF4G2, ST8SIA4, IPO13, NSD3, TNIK, SHB, CWC25, LRRC59, FBXO41, LRATD2, PRR11, SERF2,
RRAGA, ILRUN, MTMR3, DYNC1LI2, CCT6A, C6orf62, HYPK, ATP13A1, DUSP16, ZNF385D, TOM1L1, CDK12, STK40, HNRNPA2B1, LATS1, LONRF1, CANT1, PAK1IP1, TRIO, DAPK3, LRRC8E, OGFR, ADAMTS5, ZER1, ABRAXAS2,
POU4F1, DDX42, USP11, CNOT7, KIRREL1, RC3H1, PTCH1, LETMD1, SPEN, MARS2, EP300, GOLGA3, DUSP6, RPS20, MEF2A, CC2D1A, SPAG9, PI4KA, FURIN, RPTOR, PHAF1, EDEM1, DSE, HIF1AN, PRPF8,
CCNB1IP1, ZSWIM4, AKIRIN1, NAV2, LAMTOR5, RELA, PYGO2, AAK1, NUP188, SF1, MRPS2, SLC25A6, AP1G1, TSPAN14, PDCD11, PMPCB, RAP1GAP2, PLCG1, GABPB1, POGZ, BAZ1B, SIKE1, RNF34, FSTL1, ZFR,
TBL1XR1, BCL7B, NCOA7, DNAJC1, ANKRD13A, SAMD4A, PLAGL2, SEMA4C, ADSL, WASF2, NQO2, LSM4, POLE, ST6GALNAC4, TTN, RARA, ECE1, FRS2, BRWD1, MAP2K7, CDC5L, STK24, RTCB, BHLHE40, MYO1D,
RIF1, TOMM20, NDUFS5, RTF2, BRD3, CARHSP1, TNRC6C, SUFU, ZFTA, RCC2, RPL36, UNKL, GALNT11, RPS6KC1, GALNT10, EXTL3, PDCD6IP, NT5C2, ZNF143, TANC2, WASL, TOR4A, PRDX3, PGAP6, MKI67,
HEATR1, HSP90AA1, ANKH, DDX56, GPCPD1, POP1, PHLPP1, GIGYF1, KMT2A, ANAPC13, KDM3B, FKBP8, TTLL12, MYG1, EWSR1, TPM3, SKIC2, CLTC, ZNFX1, PIEZO1, DVL3, MICAL3, PURA, MINDY2, UBAP2,
SEM1, THUMPD3, GAPVD1, GPATCH8, SIN3A, FAM120A, BACH1, LAMA5, PRDM2, UBE3C, DNAJB1, MBTPS1, CAVIN1, IARS1, PCK1, POLRMT, P4HB, IPO9, NCK2, NDUFA9, RBM27, RANBP9, NES, ARID1B, KCNH3,
ZYX, CBX1, LPIN1, SETD2, ATP6V0A1, RAB11FIP1, CDK6, ECD, PPP6R3, CAMTA1, DHX9, FNIP2, CDK13, BUB3, ATP6V1E1, TLE4, FN1, CAP1, FUT8, CDK10, MAPK8IP3, IQSEC1, CYP26B1, E2F7, CNBP,
DUSP4, ALYREF, FMNL3, CLK2, MARCHF7, MPRIP, MCM5, UBR4, PSMD3, BRPF1, PHACTR4, RPP14, PHF6, DYRK2, SORT1, WDR43, ITPR3, AP3D1, TUBB, DCAF5, PFKP, PNPLA6, HSPA9, PCNX1, WFS1,
NCOA3, RHOB, MED13, PRRC2C, EPPK1, TMUB1, TK1, LUC7L2, PLD6, POM121C, ACACA, LRP5, SNAP47, HMGA1, ZCCHC2, SREK1, CENPF, ZNF516, MYO9B, BPNT2, SMAD9, RPL8, BCAR1, FLNB, KDM2B,
NFATC2, TMEM248, TNRC6B, TSPAN18, FBXO21, KAT6B, ELF2, GPRIN3, NCLN, RPS16, MINDY3, PELI1, DYNLRB1, PLCB3, MADD, CAMK2D, CTSB, FCHSD2, FBXO11, EPS15L1, FOXJ3, TUBGCP3, TONSL, EIF4G1, RPL13A,
WWC1, PEF1, PLEKHB2, GABRQ, MITF, DCTN4, BARD1, LSM11, TSPAN13, ARIH1, STARD3NL, EEF2K, MED13L, ESD, OXA1L, GRPEL1, JPH1, BAG6, EHD1, DENND5A, PSEN1, TBC1D10B, FOXA1, MAP3K1, MINAR1,
TXNDC5, LMNA, EIF3B, PLXNA1, CD68, DAXX, PSMB1, PIK3CB, ADGRL2, SLC45A4, HMGXB4, ILF3, SAMD12, GRWD1, KHSRP, TET3, EIF3M, PTPRJ, SOX5, PCBP2, DUSP7, TMEM209, HDX, MLEC, PSMB4,
MEN1, MYO19, COPS6, DOCK7, TNKS, ASMTL, ELFN2, MYH9, BLTP1, ARHGEF10, HECTD1, HMGB2, RNASEK, OTUD7B, ADCY3, HUWE1, ZFP91, TMEM101, PEDS1, SOX12, EPC1, HIPK1, C5orf22, FBXO44, HNRNPF,
BAHD1, P4HA2, PURB, SLF2, KIAA1671, UBAP1, ZNF335, STK4, SUZ12, MRTFB, SPTBN1, LPAR2, ZMYND11, TASOR2, NOP53, INPP5K, PKD1, PHC3, INO80, SKP1, PREX1, STX16, HK1, MTPN, ISG20L2,
TARS1, FAF2, RAB6A, ASPH, WDR83, WIZ, PTGFRN, PHRF1, STK38, WAC, PRDM4, TMEM184B, COLGALT1, PSMB2, H2AZ2, MPPE1, CLSTN1, MANEAL, NBEAL2, FAM168B, PRR14L, MPLKIP, CDC16, NRBF2, GRIK3,
AGAP2, KLC2, CHST3, ABTB3, ELP2, BCORL1, B4GALT2, XAB2, TCF20, OBSCN, NHERF2, LSM14B, TWF1, IGBP1, IL16, CHD6, ZNF264, WASHC5, DNAJB12, ERBB2, TROAP, GLG1, ACVR2B, PHF2, NISCH,
AGO2, RRAGC, ACBD3, ZNF496, AHDC1, CTIF, SS18, REV3L, VEZT, CRKL, FRAS1, ITM2B, GPS1, AXIN1, FNDC3B, ENO1, EXT2, ZBTB34, ZNF687, GNA12, DIP2B, TANGO2, DHX33, UNC5B, GPR107,
LMTK2, CTBP1, MCM2, SF3B4, PITRM1, CTNNB1, ANO8, PFKL, PPP2R5D, PRNP, CCT7, MEX3D, SMARCC2, MTCL1, ENSG00000260272, HSP90B1, PIK3R4, IRF2BP2, TBC1D14, XPO7, NAT14, OGT, UNC119, ARHGEF17, SMIM7,
DOCK9, CIC, CD59, PPARD, QKI, YY1, ADNP2, DYNC1H1, VCP, ERO1A, ZNF292, TRA2B, BRPF3, RRBP1, NOP56, SLC7A1, APTX, ZNF407, GNAS, MYO9A, DROSHA, ADAM9, POLR1A, ZKSCAN1, UBE2G1,
ENSG00000284292, PHIP, LRIG2, ATXN1, RUVBL1, MBP, MROH1, HNRNPUL1, NABP1, TRMT61A, USP36, NT5DC2, BANP, DUSP3, VMA21, TLN1, PARG, DICER1, TOE1, FOXK2, AGT, SMG7, DDI2, CD44, ELOA,
EARS2, FBXW11, ITGB4, ELK3, SGPP1, SMARCB1, DEPDC5, STT3A, USP37, PDIA3, TRIM28, SEMA7A, CREBBP, LUZP1, HYOU1, ATXN1L, CEP170B, TRPC4AP, FAM171B, H3C7, PALLD, ODC1, KDM6A, PXDN, SRRT,
DUSP8, MAP4, SUPT5H, LTBP1, MAST2, PDE12, PCCB, RAF1, TUBG1, NOTCH2, R3HDM4, CARM1, ARHGEF7, CACNA1A, KRT8, PPP1R12B, RECK, ATP9A, ARID1A, SQSTM1, MYO18A, GPRC5B, ACVR1B, EGFL7, NCOR2,
UBE2O, AGO1, GLYR1, EHMT2, ACSL1, NOC2L, XPO6, TYMS, BCL2L11, TRRAP, SART3, TUT4, ABCB6, LEMD2, EIF4A2, LAMC1, ANKRD11, DST, ADGRL1, DOCK6, DNMBP, SOX4, URB2, KPNA4, WDR46,
TMPPE, NFIX, PI4KB, GET4, ARNT2, CFAP97, YTHDF1, HSDL1, RPS6, BCOR, DIDO1, RBPJ, NUP50, HID1, CCDC88A, FDPS, WWC3, SMAD4, SDHB, EAPP, PIP4K2A, OTUB1, TAF3, MPI, EPHX1,
PRKDC, CELF2, DNM2, PGPEP1, FAM222B, DIAPH1, GNAZ, PPM1K, KIF23, MAP1S, FMC1-LUC7L2, RIOX2, ABHD17C, RPS5, PER1, FAT1, ZFAND3, FLOT2, HELLS, PHB2, GAS2L3, MDM2, ACTN4, GRK2, CS,
MDC1, WNK2, RPA2, UBR3, TBC1D24, PPP1R3B, KMT2B, ANKIB1, RNF20, MYH11, RPL34, ACIN1, MYL9, CCT5, CDC42BPB, RAB2A, CSE1L, MDM4, PTPRG, SLCO4A1, ZNF460, DDX50, SPRED1, JMJD6, TBL3,
MTMR2, ZMYM3, BCAM, ITGA6, SKP2, ATP11C, SMYD5, PLK2, TM9SF4, DDX6, NUP62, ZNF618, YWHAZ, DDA1, TBC1D7, CREBRF, RAB7A, MOB3C, LRP1, SFSWAP, GNL3, WDR7, TMEM131, NKRF, BPTF,
ITGB1BP1, PPP1R10, TSPAN5, RANBP10, FOXK1, DLG4, ADNP, PRKCSH, CLPTM1L, DHX30, ZXDC, ZBTB43, DAG1, PUM1, BFAR, ZNF652, PSMD1, KANSL1, TBP, ENC1, GALNT2, GTF3C5, PAK3, ABCF2, CAPN2,
HNRNPD, STRN, NSD1, DOC2B, MOB3A, IRS1, FAM43A, EIF4A3, IER5, SPRY4, AOPEP, LIMA1, ZNF318, RASAL2, EMC8, GIGYF2, CSPG4, SH3RF1, H2BC26, HECTD4, MAF1, YWHAH, TMEM63B, TBC1D25, PREPL,
SF3B2, CD276, SOD1, ARID2, ECM1, DOCK10, DENND1B, WARS1, WDR90, MRPS35, FBXL18, COQ4, CREG1, SEC31A, BICRAL, VHL, DHCR7, SMAD2, PPP3CA, SLC12A7, CKAP5, CERK, PCNX4, PPP1CC, PPP6R1,
AVL9, AHI1, ZFHX4, TMEM259, IFRD2, PEG10, LPGAT1, SIAH1, PRDX1, MYOF, TUBB2A, CAPZA1, STAM2, TSC1, CISD3, CLPP, FRMD4A, SH3GLB1, DYRK1A, STXBP5, ARFGAP2, EPHB4, DCAF12, ADCY1, BRD4,
PDAP1, ZBED4, UBE2N, KANK2, COX7B, IKZF3, MAP3K2, JUP, RPL5, NAV1, ZNF142, DCAF1, RNF146, RPL4, ATXN7L3, ZMIZ1, VPS45, FIP1L1, KRT18, UNC13A, PDPK1, SAMD4B, AMMECR1L, PACS2, DHX16,
RMND5A, PHTF2, GMEB1, CALR, KBTBD2, SRSF3, DNAJC14, VAV2, UBN1, THAP11, CLIP1, DDR1, APC, GRPEL2, MTX3, GPATCH11, MARF1, ZMIZ2, MSMO1, ERC1, FOXP1, TSLIG3C, KDM5B, ZNF451, SUGP1,
VPS37B, SMG5, GMPPB, TMEM161A, ACSL4, CHD7, ZNF609, SNRNP200, RIC8A, STAT1

Targets supported by HITS-CLIP, PAR-CLIP, RNA-Seq (22):
ABCA2, ATN1, ATP11A, BMP6, CDCP1, DSP, EEIG1, FLNC, HIPK2, KIAA1217, MBNL1, NACC1, PITHD1, PLXND1, PPP1CB, RNPEPL1, SIPA1L3, SLC36A1, SLC71A2, SLC9A8, THBS1, TMBIM6

Targets supported by HITS-CLIP, PAR-CLIP, RNA-Seq, qCLASH (4):
DENND6A, GNAI2, PGAM5, TNPO1

Targets supported by HITS-CLIP, PAR-CLIP, qCLASH (49):
LOC112694756 MT-ND4 CAPRIN1 MT-CYB RAVER1 TCOF1 TYW1 SNX27 PPP1R15B ALDH1A3 USP10 MAP3K3 MMD EFNA1 POU2F1 RBM24 PIP4P1 SMG1 HIP1 IGF2BP2 RAN TULP4 RPL11 DHCR24 BRI3BP
INTS1 TUBB4B MT-ND1 PPTC7 WNK1 AGO3 MT-CO1 PTBP1 ARID4B PABPC1 USP34 AFDN RBM42 MT-ND5 FLNA SLC25A37 PRDX2 WDR26 TCF7L2 FOSL2 MNT CDC25B EEF2 IRS2

Targets supported by HITS-CLIP, RNA-Seq (25):
ANTXR1, CCN2, CDKL5, CHN1, CPM, CYBRD1, CYP1B1, FAM89B, GJA1, GLIS2, JDP2, MSRB3, MTMR12, MUC16, OLFML2A, PITPNM3, PXDC1, RAB31, RCN1, RRP1B, SCARA3, SERPINE1, SNAI2, SSTR1, THY1

Targets supported by HITS-CLIP, RNA-Seq, qCLASH (3):
ERLIN1, SLC22A23, UBASH3B

Targets supported by HITS-CLIP, qCLASH (30):
ABCC1 ANK3 ARFGEF2 ATRIP BCR CACNG8 DAPK1 EPAS1 HIC1 HTT IDH2 KIF20A LRRK1 MAT2A MSH3 MT-CO3 MT-ND4L MYO10 NCKAP1 PALM2AKAP2 PPP1R9A PSMC4 REXO1 SHISA2 SLC35F5
SRSF4 TJP1 TMEM145 UBFD1 WWC2

Targets supported by Luciferase Reporter Assay (1):
- E2F3 (E2F transcription factor 3)

microRNA: hsa-miR-210-3p
